GO term: riboflavin synthase complex
Species: Candida dubliniensis CD36
Database: Gene Ontology annotations
Description: An flavoprotein that catalyzes the reaction the breakdown of dimethyl(ribityl)lumazine to form riboflavin and ribitylamino-amino-dihydroxypyrimidine.
Identifier: GO:0009349
Parent terms: is a transferase complex
Aspect: cellular component
Evidence codes: IEA electronic annotation

Genes annotated directly (1):
- RIB4 (lumazine synthase): part of, IEA
